microRNA set: Trafficking of GluR2-containing AMPA receptors
Species: Homo sapiens
Database: miEAA, miRPathDB Reactome mature

microRNAs (1):
- hsa-miR-34a-5p
